Phenotype: Retinal hemorrhage
Species: Homo sapiens
Database: Human Phenotype Ontology gene annotations
Description: Bleeding located within the retina. Retinal hemorrhages range from the smallest dot and blot hemorrhage to massive sub-hyaloid hemorrhage.
Identifier: HP:0000573
Synonyms: Retinal bleeding; Retinal haemorrhage; Retinal haemorrhages; Retinal hemorrhages
Parent terms: is a Abnormal retinal morphology; is a Hemorrhage of the eye; is a Fundus hemorrhage
Child terms with annotated genes: Sub-retinal pigment epithelium haemorrhage (3); Macular hemorrhage (7)

Genes with this phenotype in their diseases (23):
- TERT (telomerase reverse transcriptase): Idiopathic aplastic anemia (ORPHA:88, occasional)
- COL4A4 (collagen type IV alpha 4 chain): Autosomal recessive Alport syndrome (ORPHA:88919, frequent)
- ERCC6 (ERCC excision repair 6, chromatin remodeling factor): Cockayne syndrome type 3 (ORPHA:90324, very rare)
- SBDS (SBDS ribosome maturation factor): Idiopathic aplastic anemia (ORPHA:88, occasional)
- DNM2 (dynamin 2): fetal akinesia-cerebral and retinal hemorrhage syndrome (OMIM:615368, 3/3)
- TERC (telomerase RNA component): Idiopathic aplastic anemia (ORPHA:88, occasional)
- ENPP1 (ectonucleotide pyrophosphatase/phosphodiesterase 1): Generalized arterial calcification of infancy (ORPHA:51608, very rare); Pseudoxanthoma elasticum (ORPHA:758, very frequent)
- PRF1 (perforin 1): Idiopathic aplastic anemia (ORPHA:88, occasional)
- IKBKG (inhibitor of nuclear factor kappa B kinase regulatory subunit gamma): incontinentia pigmenti (OMIM:308300)
- ESAM (endothelial cell adhesion molecule): neurodevelopmental disorder with intracranial hemorrhage, seizures, and spasticity (OMIM:620371, 2/2)
- COL4A5 (collagen type IV alpha 5 chain): X-linked Alport syndrome (ORPHA:88917, frequent)
- XYLT2 (xylosyltransferase 2): autosomal recessive inherited pseudoxanthoma elasticum (OMIM:264800)
- COL4A1 (collagen type IV alpha 1 chain): autosomal dominant familial hematuria-retinal arteriolar tortuosity-contractures syndrome (OMIM:611773); HANAC syndrome (ORPHA:73229, occasional); brain small vessel disease 1 with or without ocular anomalies (OMIM:175780, 1/6); 1 more
- COL4A3 (collagen type IV alpha 3 chain): Autosomal recessive Alport syndrome (ORPHA:88919, frequent)
- MYD88 (MYD88 innate immune signal transduction adaptor): Waldenström macroglobulinemia (ORPHA:33226, occasional)
- ABCC6 (ATP binding cassette subfamily C member 6): Generalized arterial calcification of infancy (ORPHA:51608, very rare); pseudoxanthoma elasticum (OMIM:177850); autosomal recessive inherited pseudoxanthoma elasticum (OMIM:264800); 1 more
- ERCC8 (ERCC excision repair 8, CSA ubiquitin ligase complex subunit): Cockayne syndrome type 3 (ORPHA:90324, very rare)
- TREX1 (three prime repair exonuclease 1): retinal vasculopathy with cerebral leukoencephalopathy and systemic manifestations (OMIM:192315)
- XYLT1 (xylosyltransferase 1): autosomal recessive inherited pseudoxanthoma elasticum (OMIM:264800)
- DST (dystonin): lethal congenital contracture syndrome 12 (OMIM:621511, 1/1); hereditary sensory and autonomic neuropathy type 6 (OMIM:614653, 1/3)
- LAMB2 (laminin subunit beta 2): Pierson syndrome (OMIM:609049, 1/4)
- IFNG (interferon gamma): Idiopathic aplastic anemia (ORPHA:88, occasional)
- GCDH (glutaryl-CoA dehydrogenase): Glutaryl-CoA dehydrogenase deficiency (ORPHA:25, occasional)

Further genes annotated to more specific terms (10):
- APOE (apolipoprotein E)
- ATP6V0A2 (ATPase H+ transporting V0 subunit a2)
- ATP6V1A (ATPase H+ transporting V1 subunit A)
- ATP6V1E1 (ATPase H+ transporting V1 subunit E1)
- CFH (complement factor H)
- CFHR1 (complement factor H related 1)
- CFHR3 (complement factor H related 3)
- CFI (complement factor I)
- EFEMP1 (EGF-like fibulin extracellular matrix protein 1)
- HMCN1 (hemicentin 1)
